Organism: Caenorhabditis elegans
Source: Alliance of Genome Resources curated wild-type expression

Genes expressed here (3):
- cki-1 (Cyclin-dependent kinase inhibitor 1): (Nematoda Life Stage, in situ reporter) PMID:17476329
- lin-26 (Transcription factor lin-26): (Nematoda Life Stage, immunohistochemistry) PMID:9671593
- cye-1 (G1/S-specific cyclin-E): (Nematoda Life Stage, in situ reporter) PMID:17476329

Structure: Z4.pa
post-embryonic cell of pedigree Z4.pa
Identifier: WBbt:0007790
Parent terms: is a post-embryonic cell
